Organism: Mus musculus
Source: Gene Ontology annotations
Aspect: biological process
Evidence codes: IEA electronic annotation; IMP mutant phenotype; ISO sequence orthology; ISS sequence or structural similarity

Genes annotated directly (10):
- C1qtnf3 (C1q and tumor necrosis factor related protein 3): involved in, IEA; ISO
- Dgat2 (diacylglycerol O-acyltransferase 2): involved in, IMP PMID:14668353
- Fitm2 (fat storage-inducing transmembrane protein 2): involved in, IMP PMID:18160536
- Fundc2 (FUN14 domain containing 2): involved in, ISS; ISO
- Ldah (lipid droplet associated hydrolase): involved in, IMP PMID:28578400; IEA; ISO
- Nr1h4 (nuclear receptor subfamily 1, group H, member 4): involved in, IEA; ISO
- Pnpla2 (patatin-like phospholipase domain containing 2): involved in, ISS; ISO
- Sirt1 (sirtuin 1): involved in, IMP PMID:17936707
- Slc25a27 (solute carrier family 25, member 27): involved in, ISO; IEA
- Xbp1 (X-box binding protein 1): involved in, IMP PMID:18556558

GO term: intracellular triglyceride homeostasis
A homeostatic process involved in the maintenance of a steady state level of triglyceride within a cell.
Identifier: GO:0035356
Synonyms: cellular triglyceride homeostasis
Parent terms: is a intracellular chemical homeostasis; is a triglyceride homeostasis
